cerebral peduncle
Homo sapiens, Harmonizome dataset TISSUES Experimental Tissue Protein Expression Evidence Scores

Either of two large bundles of nerve fibers passing from the pons forward and outward to form the main connection between the cerebral hemispheres and the spinal cord. (BRENDA Tissue and Enzyme Source Ontology, BTO_0004676)

Set type: tissue
Association: protein-tissue associations by integrating evidence from experimental studies
Measurement: association by data aggregation

Genes (60):
ALDOC, RPS11, RPS13, EEF2, RETSAT, RPL41, CLU, NME7, NUP210L, RPLP1, GFAP, CHGB, RPL27A, SNAP25, RPS16, RPS15, TPT1, CNP, RPL27, USP48, TTR, HSPA8, RPS27A, STXBP1, ZIC1,
TMSB4XP8, ZBTB18, EIF4A2, RPS18, COXFA4, RPL30, PEBP1, SNX32, COX6A1, TMSB4X, RPS29, RPS28, RPS23, RPS24, RPL37A, YWHAE, TUBA1A, BEX3, CALM1, MBP, RPL8, RPL32, RPL34, RPL39, PLP1,
DPYSL2, RPL37, CCNI, UBC, UBB, ATP5F1A, RACK1, ITM2B, RPL9, CALM2
